# hsa-miR-3065-3p

Organism: Homo sapiens
Source: Harmonizome dataset TargetScan Predicted Conserved microRNA Targets
Set type: microRNA
Association: target gene-microRNA associations predicted using conserved miRNA seed sequences
Measurement: association by computational motif search

Genes (608):
FAM135A, DBT, ELOVL5, LOX, ARRDC3, ADAMTS2, ANKRD49, PRPF38A, ASCC1, VHL, MEST, ITM2A, HERC4, ZNF45, DIO2, CPS1, FREM1, UACA, SMPD3, PACS2, EMSY, BLMH, PCYT1B, WAC, MLLT11,
TBC1D4, PLPPR4, AGPAT4, BIVM, COL5A3, COL7A1, RUSC1, ETNK2, RPP14, TMEM119, BACE2, TET2, BPGM, XKR6, SNX4, CDH1, EVA1A, MTOR, POLR2F, ADGRF2P, FADS1, CASQ1, STAG2, HMGCS1, PLCG1,
KLHL8, SUN1, HRH3, PRR14L, TMEM169, ECHDC2, RBFOX2, HEPACAM, CAVIN1, PHF8, YIF1B, SMARCC1, RAD51D, CCNG2, RIMS3, TRAM2, CTSF, TSC22D3, CRX, LEMD2, SMC1A, TMEM201, SREBF1, KLHL42, UBE2V2,
RAB15, ITGA5, SPATS2L, TBCEL, EHMT1, MED12L, NSD2, MTPN, PSEN1, PSME4, TSPAN14, GRM4, PANK1, HBEGF, MGA, PRRT4, ACVR2B, COL11A1, TET1, MPST, PARP6, CCND2, ZBTB5, UBTD2, MAP2K4,
RNF13, PIGA, PRDM15, SLC39A10, SIDT1, MAPKAPK3, ADAMTS15, PPARD, PSAT1, DIXDC1, FKBP1A, MLF1, PTHLH, CLCN5, CD2AP, CSPG4, MAML3, CDK5R2, RAB9B, EI24, DOK4, NFIA, SS18L1, HCAR1, GLIS2,
DOT1L, ISL1, HNF4G, SNX33, PITPNM2, RAB11FIP5, TUBA1A, ROCK1, EPHA10, PDHX, CPEB3, SUB1, BFAR, ESRRG, TNRC18, EDEM3, CHMP6, CCDC50, CAMK1D, CASP7, TRIB2, LARP1, GALNT1, BDNF, GID8,
QKI, FRAS1, CDC37L1, SPTY2D1, FOS, OSBP, CTTNBP2NL, MYADM, SENP1, NAA40, IFFO2, VAMP7, GGCT, ING4, AGFG1, MTSS2, FBXL19, DENND6A, HMGCR, NAV1, SACS, PLEKHA1, KCTD20, HAPLN1, CRTC3,
PRR3, NRG1, MAP4K4, C16orf54, PEX19, PPP4R3B, PPM1D, CREB5, UPK1B, SVEP1, PEX11G, RIPOR2, KIF5B, KDR, GNAI3, NANOS1, NKX3-2, KRT80, SLC36A1, STARD9, SLC71A2, PPP1R3D, JARID2, LRP6, ZBTB34,
OSBPL3, YRDC, MKRN1, LMNB1, GNS, YWHAE, RAB11FIP1, SLC30A3, SLC29A2, ATP1B1, ARL4A, PTDSS1, PRRC2C, CLEC2L, DNAJB11, NEBL, PRPH2, ZNF362, TGIF2, EPB41L4B, YPEL2, BDP1, TRIM66, FBXL20, FBXO42,
SPEN, WDFY1, CTDSPL, PTEN, PEX5, LSM14A, CACNA1C, RBAK, FZD5, TMEM240, ANGPTL4, LAMC2, ARVCF, CLDN2, MAPKBP1, SLC6A6, ATP6V1A, AP4E1, SERPINH1, RIC8A, ZIC5, ORC5, POU2F1, CCN4, ZDHHC5,
ARMC8, MIER3, RNF43, LASP1, FBXW9, HIC2, ADGRA2, UBTF, TMED9, FAM234B, SLC35B2, UGGT1, SH3RF3, EPHA1, KCTD1, DES, DBF4B, MTUS1, BCL7A, ISOC1, GARRE1, ARL10, C11orf87, PITPNM3, MYCBP,
ADCY5, SLC43A1, ASH2L, CCDC6, KCTD7, CLDN11, ARK2C, FNTA, TBX21, RCOR3, DLST, NRSN1, BAIAP2, NFATC3, ZBTB46, VPS25, PARP8, IFRD2, NAV3, OLFM3, PAIP2, NRF1, CTNS, RNF125, CUX1,
CDK5R1, NASP, TTC14, TENT4B, MSR1, FAAP100, NFAT5, MAT1A, FAM168B, TEAD1, SLC1A2, TAL1, AK2, KDM4A, SETD1B, AGPAT1, XRN1, PDE7B, DHDDS, LEF1, FAM168A, AGK, SMARCA5, SLC25A22, KDM2A,
FBXO10, CAMK2G, EPHB3, TNFAIP1, ACSL4, L1CAM, NPAS4, COL16A1, LIG3, EDC3, LAMTOR3, EML4, MTF2, TRAFD1, U2SURP, FOXO3, NPR3, SCARB2, STX1A, MMP14, HMBOX1, NUAK1, TBC1D10A, CORO6, POU2F2,
PI15, RALGPS2, COL4A3, HNRNPUL2, TSHZ2, SETD5, STK4, SPTSSA, DAPK2, HOXC13, LDLRAD4, TRPS1, NFIB, PALM2AKAP2, STAMBP, KLHDC10, BNC2, FBRS, IRS1, DDX23, IRGQ, NEGR1, GPHN, AREL1, DSG3,
MTUS2, TAMALIN, NLGN2, CEMIP, NCKAP5L, KPNA4, LYST, FAM199X, HNRNPUL1, STAG3L4, IDE, CPD, PHETA1, ID3, ELMO2, XYLT1, DHTKD1, EBF4, SCMH1, MRTFB, CCN5, MXD1, DNM1, DENND1B, RARG,
PTPRT, APH1A, COL19A1, LDLRAP1, KPNA6, GPSM1, BAHD1, CDV3, TENM1, OXR1, HEXA, LIN28A, STIM1, MMP2, FBXO45, PCDH17, PLAU, PER1, CREB1, SEMA5B, CDK16, ETV4, ASIC1, KCNJ12, SDHC,
ADAMTS17, SLC38A7, PLPPR2, NUCKS1, NFATC4, SPTBN4, MMP24, AMER1, STC2, COPZ1, MPP2, ENAH, DNAJC11, LPP, LSM14B, NACC1, NADK2, TOX2, KDM7A, ZNF516, GDAP1L1, FOXN3, KIF3C, RAB6B, ALX4,
DEDD, HYCC2, PDLIM7, STK40, HPCAL4, MCTP2, CD248, PSD2, SCN3B, MIDN, RANBP10, ARHGDIA, FOXF1, ACACA, NCALD, SOCS7, PDK3, DOK6, NALF2, OTUB2, CCNY, AFF4, PDLIM2, SLC6A17, TBKBP1,
MCL1, KLHL9, SETD2, CACNA1E, BCL9L, CAMTA1, CADM2, NEURL1B, MBD6, CXADR, ATXN7L3, WDR26, SAP30L, MAP1LC3A, LMTK2, EIF4H, RAB14, MGAT4B, DDHD1, ACVR1C, LPIN2, CD2BP2, CA7, TMEM266, ZNF592,
TMEM229B, ILDR2, PIP4K2A, OLA1, FAM135B, TSPAN5, SAMD12, KIF1C, C21orf91, SYNCRIP, CSNK1G1, FBXO41, ZBTB47, GABPA, TLCD3B, KDM5A, CTDSP2, SHANK3, ZNF664, WASF2, ZYG11B, GUCA1B, FAM131B, PHF21A, MAP3K2,
PELI2, TET3, NDST1, PITPNA, ZNF704, IGF2BP1, CALU, HIP1, SLC25A53, TMEM198, RLIM, SEC23IP, BCAP29, DAB2IP, ZBTB7B, CUL3, TMEM86A, ATF7, C17orf75, AAK1, CACNG2, TMEM181, FRMPD4, GATAD2B, AGPAT5,
PCDHGB7, PCDHGB6, PCDHGB5, PCDHGB4, ZNF365, PCDHGA9, IL6ST, PCDHGA11, PCDHGA12, ARL4C, PCDHGB1, PCDHGB2, PCDHGA4, PCDHGA7, PCDHGA6, DTX4, PCDHGA3, PCDHGA2, SAMD5, PCDHGA8, PCDHGA10, PCDHGA5, PCDHGB3, PCDHGC3, PCDHGC4,
PCDHGC5, PCDHGA1, BACE1, PPARGC1B, NAV2, ZC3H7B, LSAMP, ANKRD52, ZCCHC14, WASF3, SPOCK2, DCTN5, RORA, AKT2, FAR1, ADAM19, NFASC, ARHGAP26, KPNA1, PKIA, ZHX3, ATXN7L3B, MRAS, ACAP3, NECTIN1,
TRAF3, TRIM67, GTPBP1, ZNRF1, UMPS, FBXO33, N4BP3, USP13

Link: http://www.targetscan.org/cgi-bin/targetscan/vert_70/targetscan.cgi?mirg=hsa-miR-3065-3p
